T-B+ severe combined immunodeficiency due to gamma chain deficiency ORPHA:276
Homo sapiens, Enrichr library Orphanet Augmented 2021

Set type: genes associated with a disease
Resource: http://www.orphadata.org/

Genes (101):
LAPTM5, JAML, TMC8, P2RY8, ARHGAP30, PIK3R5, SASH3, SLAMF1, ARHGAP9, PSTPIP1, CORO1A, CD300A, CD37, CD2, TNFSF8, LY9, GBP5, ITGAL, TAGAP, PLEK, C16orf54, CD247, DPEP2, PTPRCAP, FERMT3,
MEI1, IRAG2, CD53, CD3D, PTPN7, PTPN22, SELL, TBC1D10C, CYTH4, CD69, EVI2B, HCLS1, CEACAM21, NCKAP1L, CD48, PRF1, CD3E, RHOH, DOK2, IL2RG, ARHGAP25, GIMAP2, PTPRC, UBASH3A, GPR174,
ITGB7, KLHL6, ACAP1, NCF4, PARVG, LTB, ITGB2, SLAMF6, WAS, STAP1, TASL, TIPE2, SNX20, CD52, CXCR3, SELPLG, TRBC1, BIN2, HCST, GPR65, PIK3CG, MYO1G, IL12RB1, RASAL3, NKG7,
RASSF5, GMFG, VAV1, P2RY10, MAP4K1, TRAF3IP3, NCF1, CYTIP, SAMSN1, SIT1, CD244, CD96, IL10RA, SPN, TRAT1, RCSD1, S1PR4, LCP2, IL16, CST7, ALOX5AP, APOBR, IKZF1, LSP1, CXorf65,
CD84
